Organism: Xenopus laevis
Source: Alliance of Genome Resources disease annotations
Evidence codes: IEA electronic annotation

Associated genes (1):
- prps1.L (phosphoribosyl pyrophosphate synthetase 1 L homeolog): implicated via orthology, IEA based on PRPS1 (Hsa)

Disease: Charcot-Marie-Tooth disease X-linked recessive 5
A Charcot-Marie-Tooth disease X-linked that has material basis in loss-of-function mutation in the PRPS1 gene on chromosome Xq22.
Identifier: DOID:0110210
Synonyms: CMT5X; CMTX5; Familial opticoacoustic nerve degeneration and polyneuropathy; Optic atrophy, hearing loss, and peripheral neuropathy, autosomal recessive; Optic atrophy, neural deafness, and distal neurogenic amyotrophy; Optic atrophy, polyneuropathy, and deafness
Parent terms: is a Charcot-Marie-Tooth disease type X; is a cortical deafness; is a X-linked recessive disease; is a Hereditary Optic Atrophies; is a atrophic muscular disease
